IDAZOXAN
Homo sapiens, DSigDB

Evidence: text mining of abstracts

Genes named with it (1):
- HTR4 (5-hydroxytryptamine receptor 4): PMID 20729715, 22324428, 20007849, 21730015, 22154666, 19747496
